Structure: SPCR
Species: Caenorhabditis elegans
Database: WormBase anatomy annotations
Description: Male specific sensory /motor neuron, innervates spicule protractor muscle
Identifier: WBbt:0004967
Parent terms: is a SPC

Genes expressed here (13):
- rig-6 (Contactin rig-6): WBPaper00041705
- egl-2 (Potassium voltage-gated channel protein eag): WBPaper00059520
- unc-7 (Innexin;Innexin unc-7): WBPaper00047129
- unc-17 (Vesicular acetylcholine transporter unc-17): WBPaper00005027; WBPaper00049020
- unc-103 (Cyclic nucleotide-binding domain-containing protein;Potassium voltage-gated channel unc-103): WBPaper00005799
- gar-3 (Muscarinic acetylcholine receptor gar-3): WBPaper00029114
- cho-1 (High-affinity choline transporter 1): WBPaper00049020
- unc-38 (Acetylcholine receptor subunit alpha-type unc-38): WBPaper00038246
- cysl-1 (Cysteine synthase 1): WBPaper00040881
- ntr-2 (Nematocin receptor 2): uncertain, WBPaper00041684
- unc-63 (Acetylcholine receptor subunit alpha-type unc-63): WBPaper00038246
- top-1 (DNA topoisomerase 1): WBPaper00040927
- mab-3 (Protein male abnormal 3): uncertain, WBPaper00004324
